Organism: Rattus norvegicus
Source: Rat Genome Database disease ontology annotations
Evidence codes: ISO sequence orthology

Genes annotated directly (1):
- Ramp2 (receptor activity modifying protein 2): ameliorates, ISO PMID:31754214

Further genes annotated to more specific terms (1):
Cd79b

Disease: spleen cancer
A lymphatic system cancer that affects white blood cells and involves tumor deposits in the spleen.
Identifier: DOID:672
Synonyms: cancer of spleen; malignant Splenic tumor; malignant tumour of spleen; spleen cancers; splenic cancer; splenic cancers
Parent terms: is a lymphatic system cancer; is a Splenic Neoplasms
Child terms with annotated genes: splenic marginal zone lymphoma (1)
